Factor: HCFC1 (host cell factor C1) (part 4 of 4)
Species: Homo sapiens
Database: GTRD 20.06
Method: at least one ChIP-seq meta-cluster of the factor in the promoter, -1000 to +100 bp from the transcription start site

Bound genes, continued:
COG6, SLC66A1, MCRS1, CAV1, ZNF471, NFE2L1-DT, RPAP3, MTTP, ENSG00000228293, HTR5A, ABCA7, MBOAT1, ZNF25, ENSG00000228782, PAK4, BIN3, CILK1, EHD2, VMA22, CDKN2D, CD164, ENSG00000228043, VRK2, ZNF81, SAT1-DT,
MIEN1, LRP12, VWA5B2, PDIA5, MIR3188, LINC01126, TUBA1B, NREP, CXorf38, PEX10, CLPP, ANXA4, ENSG00000273270, POLD4, ZSCAN16-AS1, FBH1, DCAF15, BAIAP2, ZNF236, RNF181, HAUS7, ZHX1-C8orf76, MFSD8, EIF2AK3-DT, ZNF862,
CBL, SRF, FBXL17, MBTPS1, ZNF426-DT, CFAP95, TMA16, RASGRP4, TDRD3, ENSG00000226419, CAMKK1, DPH7, MUS81, GATA4, RABEPK, HSPA5-DT, PPP1R3B, ATOSB, CDK19, ENSG00000203497, NUP214, SPECC1L, STMN1, EMC1, FIRRM,
AP2A2, RIN1, LUC7L2, DHX40, CBX5, PHF21A, TATDN3, SDHAF2, GINM1, ENSG00000248092, LIG1, CRY2, MAEA, TXNDC5, PLGRKT, RPL10P15, PCLAF, YME1L1, LOC122526780, ZFP41, GLRX5, SAP18, FAM120C, SEC24B, RMI2,
SCLT1, PRRC2C, RRN3, ZNF397, ENSG00000257839, SYBU, ABCA11P, RPP14, IGLV1-36, ICAM1, ENSG00000273004, MTSS2, PHF3, PXYLP1, ZNF892, DNAJC17, ENSG00000254363, WDR53, ZMYM6, CDC42BPG, ZNHIT1, PFKFB3, POGZ, GTF2F2, ZNF420,
ENSG00000249745, KHSRP, ERMARD, RPF1, DTYMK, MIR4650-1, ZRANB3, UMPS, IFT57, TMEM65, TRIM11, SLC16A7, NOP53, RECQL5, CCPG1, SH2B3, IRS2, DTX4, ENSG00000268643, APOA2, ENSG00000246889, CTC1, ENSG00000227271, RXFP4, UGDH,
SMIM30, PGBD5, PNMA8A, MAP4K1, ALKBH1, ATXN3, ZBTB40, WASL-DT, PARP2, FUNDC2, ENSG00000278922, ZYG11A, ENSG00000272853, CFAP46, LINC01524, ENSG00000237854, TCP11L2, TTLL4, ZNF665, TADA3, ENSG00000258924, RPS27A, LINC02851, ZBTB8B, DUSP12,
RPS23, EXOC1, NRM, FRG1HP, UBR2, ENSG00000145979, ENSG00000232508, PIGP, ENSG00000279602, SCAF8, KANSL3, MAPK8IP2, CLEC16A, ENSG00000236021, LOC124900372, LOC107984948, RPL24, PCTP, ATP1B3, WFIKKN1, BCAR1, SNHG4, ENSG00000244619, MT2A, TOMM6,
ENSG00000276185, PRPF38A, RBM15-AS1, RBM48, GBA2, NENF, AP000692.2, ZNF610, CCDC125, TRAF4, ITCH, CDC50A, ZNF747, POLR2I, AC008443.4, GINS2, ENSG00000258982, ENSG00000262304, SHLD1, KIF14, SLC25A51, ENSG00000280194, LPIN3, AL121906.1, FAM193B,
ATP6V1B1-AS1, FLJ46284, TRAM1, NCK1-DT, TMEM260, FOXN3, LRGUK, STIM2-AS1, FAM24B, ELP3, BCAS2, DDIT3, ENSG00000255136, ZNF333, MRM1, MAST2, PI4KB, TARS3, ERAL1, CCN2, PTPRM, UBXN6, EEF2K, TRMT10C, TMEM191C,
H2BC12, AIRIM, LOC100288637, ARHGAP26, FAM216A, GOT1-DT, KDM1A, WDR25, FUT8, ERCC5, SLC23A1, EMC3, FAM228B, AC087388.1, MRPL19, DDX3X, NMNAT1, LOC105370061, PXMP2, MTHFD2, ENSG00000259171, ENSG00000271888, LMBR1, ACLY, AL133551.1,
ZNF557, UHRF1, OSER1, ZNF616, C6orf62, TOR1B, CTNNBIP1, KXD1, MIR4449, SPRED2, CAP1, PPP1R14B, TRMO, NAE1, FOXK1, RNF103, SMC6, ZUP1, CERT1, TLCD1, ZEB2, ZNF17, GRK5, HNRNPL, RN7SL2,
H2BC13, RPL23, ARIH2, ARPC5L, FAM217B, ZNF449, DNAJC27, DCTN4, ENSG00000237945, SUN2, NDFIP2-AS1, PRH1-PRR4, STRADA, CBR4, RDX, SSU72, ATP6V0A1, ENSG00000272933, LGALS8, XTBD1, TYRO3, GSTP1, ZFAND6, GP6, DSN1,
BDP1, INPP5E, TSKU-AS1, XRN2, MKRN3, UBAP2, LOC100507250, SIKE1, GOT2, ZNF337, TPM1, ZNF781, VEGFA, CFAP65, PCNP, ZNF529-AS1, BSDC1, TPX2, NSUN3, TMEM254, KBTBD3, BLOC1S4, RTF2, TET1, PIGU,
TOE1, IMPA2, TZMP1, HP1BP3, ZFP64, PPP2R5D, HPDL, LIFR, CCDC107, RERG, AC112907.3, PTK7, SNAP25, ZSCAN20, SNORD35B, PRKACA, TSPOAP1-AS1, RRM2B, ENTPD7, YY1, HMGXB4, TAF1B, TTC1, RIC3, AGL,
METTL18, VIPAS39, LRRC45, CCDC150, RBMX, LSM5, ANKRD44, NDUFAF8, ENSG00000269026, ZNF230, ARHGAP12, DLX2, CCNF, ENSG00000258568, HMGN4, UBA5, GORAB, LOC124904890, ERLIN2, TRMT112, SLC46A3, POLDIP3, AL161756.1, TBC1D32, UBE2Q2P1,
LERFS, RPL28, FBXO32, NOA1, EXOG, GNL3L, TSEN2, E2F8, ALDOC, MIR4710, BTG2, AIG1, PSMB7, UST, PIK3CB, DARS1-AS1, NME2, GOLGA3, AL583722.2, CSGALNACT2-DT, ZNF470-DT, CBX6, NSUN4, SLC30A6-DT, AC246785.3,
SMAGP, ZNF7, NACA, ENSG00000272205, MGA, ENSG00000204709, MCM3, SNORD46, EPOR, NAF1, NCBP2AS2, COPS8-DT, CSDE1, VPS37C, AL354919.2, MIR5188, AGTRAP, ENSG00000280607, AC025048.1, CKS2, MALT1, ENSG00000261427, LINC02739, ASPHD2, PCMTD2,
ENSG00000223398, STUB1-DT, LMNB1-DT, GABPA, Z97653.1, CDCA2, ERBB2, CEP83-DT, ZBTB33, TSSK6, RELL1, BFAR, NSD1, SLC35B2, SEC24C, MRPL38, KIF23, TUBB4B, MTFR1, EPC2, SDHAP1, BOP1, ELL, TRMT1, SLC7A11,
METTL15, ENSG00000267340, TAPBP, DCTN2, TCF12, HADHB, ENSG00000261485, LBH, DGCR8, CXXC1, ZFAND2A, A2M-AS1, TRABD2B, AK3, ZNF232, CORO7, SCRN3, MCOLN1, SPOPL, H4C8, GRK3, SMPD2, NDUFA2, WASF2, PPAN,
MAP3K9, CASC3, RSF1, TXLNGY, DDX42, MAP4K2, PSMB4, ATP5F1E, TENT2, ENSG00000272145, TFB2M, MOSMO, KLHL26, ZEB1-AS1, ZBTB21, C1QBP, PIBF1, ABCD4, PGLS-DT, ACO2, SUDS3, HINT3, TMEM121, TIMM13, MICB,
UCA1, AKAP8, DPH3, SLC61A1, MIR3189, YKT6, DPM3, FRAS1, ATP7A, LINC00052, FMR1, NOC3L, ENSG00000171570, LINC00921, RSPH1-DT, SCAMP4, ANGEL2, ATXN2, ENSG00000262633, REXO5, GLB1L, FBXO24, PEX11A, ECD, LMAN1,
AC114271.1, MNAT1, LNP1, LOC105372480, TTLL11, HNRNPH2, LTN1, GALNT2, LIMD1, CYB561, CRIPT, YWHAQ, AC245014.1, LINC01970, AC110285.6, BLOC1S5-TXNDC5, SLC28A2-AS1, AL035427.1, FAHD1, DPP3, FBXO34, CCDC91, STAG1-DT, PUF60, ARHGAP45,
GATD1-DT, DUS4L, SLC50A1, ENSG00000159216, CD3E, SMARCA5, MAML3, ZNF143-AS1, SPECC1, MMAB, PMM1, FUOM, LCMT1, SGSM2, BTAF1, SH3PXD2B, M6PR, USP31, ID2-AS1, SLC30A9, ZC3H4, NOL10, RUBCN, TRIT1, PTPN6,
NPAS1, RUSF1-DT, NUP43, DUSP11, ENSG00000234142, IDH1, RAP2C-AS1, ENSG00000064489, ATN1, MRPL37, SLC35B1, NLRP1, MIR3180-4, MEMO1P4, FAM81A, PPP1R26, TNK1, ULBP1, MRPS31P5, ENSG00000272662, CFAP251, AC008734.2, MRPS7, ENSG00000260493, HSPB9,
ZNF341, FOSB, EID3, GUSBP2, SDHAP4, ZDHHC1, MIA2, ENSG00000205464, NLGN2, CALR3, NBPF25P, PSMD8, ATP6V1G1, AP3B2, TTC8, RNASE11, KBTBD7, DHCR7, DICER1-AS1, DHX16, TAMM41, ENSG00000283321, NFS1, PCOLCE-AS1, PRDM16,
SNAP29, RMP24, SMYD4, ZBTB9, SEC22B, NRBP1, ZFYVE27, PAIP2B, TRAPPC11, PCCA, TRIM44, RPS4X, GRK6, ZNF782, HIF1A, PSMD6, GIPC2, ASF1A, CLPX, INTS3, ZNF766, ANO10, ENTPD5, CCT6B, HMGA1,
DENND2D, SEPTIN10, KIF27, GSPT1, HACE1, ENSG00000270604, NDUFS8, ATP5F1D, NCOA3, USP24, ZNF764, SRCAP, JMJD1C, DDX19A, TVP23B, RTEL1-TNFRSF6B, MRPS23, VGF, CAMSAP2, HACD2, STUM, E2F4, FOXN3-AS1, ANG, GGCTP1,
ENSG00000254929, CPNE1, EXOC3, TRAPPC4, PER1, MTG1, LINC02980, ZNF358, PGP, KLHDC8B, PSMD3, NUDT19, TTC38, USP20, CXXC5, RAD23A, MCM2, KCNAB2, LOC124905013, ENSG00000260285, CIAO2A, PRKAB2, ENSG00000267280, CNPY3, AL138831.2,
LINC01280, ENSG00000282836, RAB30, SERPINB1, ANKRD53, C5orf34, ALDH3A2, ACOT9, C17orf100, RSPRY1, SMG1P5, MAFK, DBF4B, ATP2B1-AS1, ENSG00000202360, NUDT16-DT, FNDC3B, AC008667.4, MRRF, COMMD7, DPF2, RFESD, ELL2, RABGEF1, DYRK4,
RNF6, JMJD4, TMEM53, SNHG5, PAN3, C2orf69, RPS17, MEAK7, USP10, STOML1, SLC4A7, SACK1H, UBE3A, DMXL1, ENSG00000213228, RBL1, NDUFB7, MAP3K9-DT, TAF11, ENSG00000227482, ACIN1, MAST1, XRCC5, MAGI1, ENSG00000261242,
KIF16B, UBXN1, CCT3, NMT1, ARPC5, ZNF239, TMEM201, PCIF1, PDZD9, HIGD2A, ENSG00000272438, EFR3A, RPL23AP79, MRPL18, ERBB3, ZNF417, UBR4, PRDM11, ENSG00000245904, CAB39L, AC067930.1, RNF130, STIM2, ACO1, SACM1L,
PDP1, NOC4L, ENSG00000255507, MBD6, SDR39U1, ATP1A1-AS1, RELB, PQBP1, ENSG00000224157, POMT1, NSL1, HIRIP3, ACSL3, LOC124900275, ERCC1, RSRC2, ENKD1, ENSG00000248275, LRRC40, PMS2CL, SFXN4, ZCCHC8, IPO9, UBAP2L, COMMD1,
MEF2C, NCAPH, SRRM5, SNORD101, SAAL1, FAAP24, MCEE, NDUFAF5, UBQLN1-AS1, NAA50, NR2C1, PNO1, SPNS2, ZSCAN29, ENSG00000248925, MED15, CUEDC1, PCMT1, RPS16, GTF2H5, ISG15, ENSG00000239969, BRAT1, TYSND1, SNORD104,
ZNF653, UAP1, PLEKHM2, MAPK3, ADCK1, REXO2, LRRCC1, NKRF, ERO1B, DOLK, ZSCAN21, CNPY2, PIGM, AC005785.1, TAF15, SLC25A33, SRP72, NCK1, DENND4A, LRRC49, POMZP3, MIATNB, DARS2, SMKR1, TMEM263,
SLC35F6, SLC20A2, GNL1, POFUT3, UBA1, SLC25A45, GPALPP1, AC034102.3, DHRS2, KLHL7, KIAA0825, XPO4, MIR4734, GMPPB, SLC30A6, CCNL2, BOD1, ENSG00000280247, RPLP2, ENSG00000250762, AC079305.1, ERV3-1, DTD1, CTIF, DOCK1,
ENSG00000267676, RTKN2, ZFP90, AP001412.1, XIAP, PCBD2, RAP2B, ZFYVE1, ELAC1, NIPBL, PRKAR1A, PDCL, SELENOK, PSMC1, CEBPB, ARK2N, UPF1, HUWE1, ENSG00000206828, TIGD1, TTC19, RPL26L1-AS1, AP3M1, ENSG00000268790, MYO6,
AK2, FLJ30679, RNU4-1, ENSG00000233246, COPS2, UBC, SPIRE2, GMNN, DCAF8, SNF8, MCFD2, RPL30, TNIP2, AP2B1, ZNF384, SFXN1, TOPBP1, TNFRSF21, RALGPS1, HIVEP1, OCEL1, ENSG00000223475, SCO1, ENSG00000242073, CABP1,
ENSG00000270607, S100A2, LIG3, SSR3, LIMK1, TPD52, SLC9A5, PRICKLE3, CHEK1, IWS1, LRRC61, TEPSIN, GINS4, AL137856.1, ENSG00000236514, CCDC43, TUBGCP6, AEN, ALG11, MTOR, VASP, NCOA4, SH3GL1, PUM1, RAB21,
NARF-AS2, DCUN1D4, AC009403.2, DIS3L2, RBM10, ENSG00000240097, CTDP1-DT, ETV4, AAAS, AC233280.1, AC090912.1, SLC60A2, WWC2-AS2, LINC02610, NAPEPLD, SNX29, DNAJC25, CDK5, CDK13, AMMECR1L, LOC101929566, GTF3C2, AL591222.1, PHC3, CFDP1,
PDCD6, IFFO1, CMTM3, SS18L2, PRPF8, PIN1-DT, CAPN5, GUCD1, SP1, LINC02846, SZT2, SNORD27, FBXL6, MFN1, GPR176, AC012313.7, PPIF, LENG8-AS1, MTNAP1, PACSIN1, RPL38, ENSG00000249345, KAT8, FAM161A, MTX2,
KSR1, CCNDBP1, CASTOR3P, FAM50B, NARS1, BSCL2, MRPL58, AP000892.1, SUPT4H1, DNAJC9-AS1, RANBP3-DT, AC002310.2, NPHP4, PDCD7, DPM1, ENSG00000273432, RNA5SP152, UBIAD1, AC009961.1, KMT2D, PC, UQCRH, ENSG00000261220, H3-3B, ZNF630,
CORO1B, HMGCS1, ENSG00000223734, NDUFA8, TRPV2, UBA2, EPS8L2, UPF3B, PXT1, ENSG00000181135, AL031432.3, ZBTB4, C15orf40, GPATCH8, HEXIM2, VWA8, ZCCHC2, THAP9-AS1, CFAP97, ENSG00000253390, ZNF440, PPIG, ENSG00000203761, AL158151.3, GOLPH3,
DRC9, THAP8, ZNF627, GINS1, ENSG00000258539, MADCAM1, AC245014.3, PRPF40B, ETNK1, IFT46, DGKA, ETHE1, HPF1, TYW2, FARSB, LYST, TMEM203, RTN4, SWSAP1, SIGMAR1, NOLC1, TRIM59-IFT80, CENPS-CORT, AP002433.1, AZI2,
TNRC6C-AS1, ZBBX, UGCG, FUNDC1, MELK, SETD1A, ENSG00000274322, CFAP96, TOR1AIP1, ACACA, HSPA1L, NFATC3, BLOC1S5, CASP8, POLG-DT, MIPEPP3, ZNF668, SYNGR2, DGAT1, ADAM22, UBE2B, ENSG00000267022, ZNF383, BAD, ENSG00000267120,
ATP13A3, IL6ST, CHD9, BDH2, KLHL28, ATAD5, ZNF501, CCP110, BMPR1A, SNAPC1, ENSG00000213160, CST3, POLR1F, RNF214, ENSG00000272195, RUFY3, SFSWAP, ZNF341-AS1, VPS29, ENSG00000272617, HIBCH, CES2, HNRNPK, SNORD12C, ADCK5,
ZNF324, ENSG00000267477, MTX1, ASTE1, KIFC3, KHDC1-AS1, SAP130, BAG6, RNFT2, SLC35E2B, APMAP, SEL1L, PHKG2, ENSG00000272921, TJAP1, SUCLG1, PPP1R15B, DVL3, CNNM3, ABITRAM, PARG, DQX1, HAUS6, HYDIN, HECTD3,
GAR1, ENSG00000272523, HILPDA, ATP5MC2, EXOC7, AVL9, AKIRIN1, CFAP69, SEZ6, DYNLT2B, PEX11B, AL020997.2, CINP, ZFYVE26, YIPF2, B4GALT6, SLC22A23, YDJC, PRPF39-DT, RPL21, CIAO2B, Z93930.2, RHOF, STX18-AS1, CA2,
RPL23A, ATG2A, ZNF594-DT, UBXN7, PFN4, AHCY, ROM1, NEK9, DOP1A, R3HDM2-DT, ODC1, PRELID3B, AC093512.1, CHKB, LRRC51, ANGPTL6, ENSG00000277602, MED6, ARID4B, TMEM177, EPM2AIP1, ZNF559, MPHOSPH8, SPRY4, ABHD6,
ENSG00000244560, LINC01315, LRRC41, EEF1E1, NME1, RBAK, CYREN, NUF2, CACNA1A, ENSG00000224786, SP3, ENSG00000260404, CCNE1, AC051619.7, RASSF4, WDR7, TMEM168, DBT, RUSC1, PIP5K1C, AUP1, LAMTOR5-AS1, FOXM1, TRAF3IP2-AS1, ENSG00000263620,
H2AZ2, ENSG00000166848, SMARCE1, RPL34, ENSG00000229539, MFSD1, MYPOP, NKPD1, C18orf54, SNX5, SLC38A7, DCAF6, AC068473.5, LOC124904695, TMEM39A, METTL26, KIF5B, WDR5B-DT, TIMM22, ENSG00000258957, TMUB1, MRPL2, NOCT, AGPS, IRF9,
ADAMTSL4, AC004771.3, DNAJC6, SLC37A1, NUCKS1, ENSG00000268173, IDH3B, UBAP1, SF3B5, ATP8B2, RP9P, ENSG00000277112, KRTCAP2, TRMT6, DNA2, CSTB, PRMT9, TOR4A, TTI2, CCDC28A, MBD3, AC134349.1, CENPK, SRD5A1, MICOS13,
NUDT16, VPS37A, OSGEPL1, NUTM1, VPS13B, ZNF337-AS1, HCP5, GTF2A1, ZNF134, DDX47, PIAS4, NCAPH2, COA6, PI4K2A, GLO1, GRPEL2, UBXN11, RALY, YAP1-DT, ENSG00000271099, SNRPB, NFKBIB, ATF3, ATG12, SNX24,
TDRKH, E2F6, IMPDH1, SSR1, FO704657.1, ENSG00000269755, HCCS, MAPKAPK3, ABHD1, SPESP1, SUGT1P4-STRA6LP, KNTC1, LINC01409, RCL1, SNHG25, DTWD1, CYB5R4, DRC4, ENSG00000236200, ARCN1, PNKD, MIR4795, NDUFA3, LOC100130612, SMURF1,
TRAPPC2L, ZNF84-DT, ADGRV1, KATNAL2, ZZZ3, PAXIP1, STC2, EDC4, DYNLT3, TXNRD2, MRNIP-DT, ANKRD39, AC079313.2, ENSG00000283515, IRF1, EIF2B4, KDM3B, SNORD25, C6orf120, DPEP2, FHIT, KTN1, MBD5, MTPAP, OXLD1,
CPLX2, NNT, CFAP52, OBI1, TSSC4, AC009133.2, CWC15, MCF2L2, ATP6V1E1, FAM76A, ATF7-NPFF, OSBP2, ENSG00000259425, AOC1, CTU2, FGF9, AC091564.6, ANKRD28, C2orf68, TBCD, NFE4, ENOX2, ANAPC16, C5orf24, ORMDL1,
LINC02593, BICD2, PTGR3, ENSG00000259215, STRIP1, RBSN, ARMC7, DDX50, MCCC1, AC004803.1, KLK2, AC006213.2, RERE, AC084018.1, ENSG00000277072, ZNF622, SCAND1, RWDD2B, NDUFB2, ENSG00000232903, MIR3143, MARS2, ZNF888, APC, ZKSCAN2-DT,
ZNF646, KLHL18, KARS1, ENSG00000270775, AL355472.2, DEPDC7, SLC25A5-AS1, NBPF9, REXO1, GARS1, SMIM12, TAF4B, TTC13, IFRD2, GTPBP1, FCSK, C2orf76, NTPCR, CTBP1, TDP2, COX19, AACS, SNORA48, ENSG00000236216, SERF2,
BRD4, BMAL2, ELOVL5, SAR1A, BYSL, SUGT1P3, TGOLN2, PLEKHG2, NEMP1, BICRA, TJP1, PIGS, PSMD7, MTR, ENSG00000277444, NRBF2, SPAG1, ENSG00000214439, COQ10A, PMAIP1, ENSG00000263307, ZNF460, ATG9A, WIPI1, PNMT,
ING4, ENSG00000223635, SEPTIN8, OGFOD3, ENSG00000270299, AC073896.4, ARRDC1, BX284668.6, COX10-DT, RPS19BP1, C12orf57, CYSTM1, TAB1, PDRG1, FAM171A2, ENSG00000260774, MRFAP1L1, MOSPD1, BCAS4, DDX59, ULK4, ENSG00000230091, RNU12, TANC1, VPS35L,
AKAP11, ZNF554, SVIL, FAM241B, ENSG00000267261, WASHC2A, MCRIP2, RIT1, IFT20, ZNF749, CUL4A, APRT, SNAPC4, IQUB, CNPY4, SCAND3, RNA5SP60, ENSG00000279259, DIXDC1, NCAPG, TEX264, EPB41L4B, KCTD20, UBE2S, ATP5F1A,
PAQR4, ERH, SMARCC1, NARS2, FAAH, NUDT22, TMEM222, URGCP, AC000035.1, GPHN, KATNB1, RNU5B-1, CA5B, RACGAP1, MCM10, PTCD1, RBM38, NXT2, IMMT, MYBPC2, TOM1, POLR1B, PRR14, HEMK2, ZNF747-DT,
CDK2, ENSG00000267265, DXO, MED7, UBE2G1, SNORA17B, DDX19B, VAMP8, MYL6, ENSG00000234062, LRRC47, FKTN-AS1, MRE11, SYT7, CHD8, ENSG00000274114, TOP3B, ABHD5, GSTO2, ZNF283, CAPZB, DRAM2, CTSB, CHD6, ST6GALNAC4,
IPO8, AC087521.3, PPP1R42, MRPL35, ZNF418, SMG9, L3MBTL1, ETNK1-DT, SNHG12, TOP3A, USPL1, AIFM1, PDIA4, LIN7C, ENSG00000223546, RHOT2, EIF3J-DT, ENSG00000264920, CMPK2, ZMYM1, IFT43, ZNF165, LRRC57, TNFRSF10A-DT, POLR3A,
ENSG00000265451, SFT2D2, REPIN1, MIR1289-1, STPG2, ENSG00000267335, PES1, BMP8B, ING2-DT, SLC48A1, EAPP, SNAI3-AS1, HAUS5, OSBPL11, LINC02889, DAZAP2, CENPW, SMIM19, TFCP2, NDUFS7, ENSG00000204685, SLC35D2, AC103925.1, ZNF230-DT, CFL1P1,
TRIM32, NECAP1, PRDM15, SMCO4, MKNK1, CHFR, MIR6781, FBXL19-AS1, WWP1, MIS18A, PDE8A, CLPB, NEU3, RNF11, MTRF1L, KLC4, ASF1B, SPEN, EFCAB6, MIR638, SLC25A53, ENSG00000259687, CCAR2, RNA5SP493, ZNF143,
AC005786.2, GNPNAT1, SEPTIN7P2, TBC1D2B, MIMS2, KRR1, AHCTF1, WHAMM, RPL41, BUD13-DT, STEEP1, NDUFA9, ENSG00000260806, SERTAD2, ZBTB48, LOC124903031, ENSG00000280893, CNOT3, ASPM, ANPEP, MTCO3P12, NAA80, CATSPERG, NUCB1-AS1, RPS26,
ENSG00000280331, DNAJC3-DT, SEC22C, ENSG00000229582, UBALD2, CDK4, PMF1, ZBTB43, BTBD10, G6PD, WWP2, ARMC9, IPO13, PRKCQ, LMF2, TTC23L-AS1, C16orf95, AC093904.1, SLC25A1, LMLN, PDCD2, GLMP, WASHC5, CAMSAP1, CNNM2,
TRIM56, IRAK1, ZNF687, LRIG2-DT, TCEANC2, BCKDHA, OPTN, RAB8B, ENSG00000273154, SPTLC1, TIMM10, EIF4A1, PROCR, FUS, TBC1D8B, ASB1, SYN1, SF3B1, MBLAC2, ENSG00000163156, LAMB2, DNPEP, KDM8, FBXL18, EIF6,
MRNIP, WDR81, KDM7A-DT, NME6, TM2D3, OXSM, EDEM3, PELP1-DT, ZNF92, AC092279.1, OPN3, NAPG, ZNF174, RUNX3, AC079305.3, IFRD1, AC001226.1, SERPINI1, SLC35A5, FAM78A, ZNF583, IL18R1, MED26, CENPO, CASTOR2,
ENSG00000255182, IL17D, ENSG00000248693, CBX1, SMIM14-DT, NR4A2, ZSWIM8, APH1B, RAD9A, UBA7, RPL7L1, SAMD8, OGFOD2, ENSG00000275198, USP32, YY1AP1, ARHGAP19-SLIT1, CDK20, MIR4672, HCFC1, FAM47E-STBD1, LRFN3, SUGCT, PTPRA, TESMIN,
MOK, CSNK1A1, OAF, RRAGC-DT, ENDOG, ANAPC4, CCDC194, SNX2, RO60, COMMD10, PDE11A, MTHFD1, OSBPL7, RGS12, PIK3R5-DT, ATF6, NR3C1, TWNK, ZNF408, EIF2B2, USP42, ZNF367, NXPH3, ORC1, RNASE4,
ENSG00000267905, DET1, BLZF1, SFR1, GSK3A, NCDN, TMEM132A, THAP2, NEDD1, XPO6, UXS1, AC015912.3, PGAP2, PPP1R26-AS1, SUV39H2, SND1, PEPD, ENSG00000279430, EHHADH, THOC1, CYP51A1, OAT, MARCHF7, TYMP, AC013565.3,
LRBA, TSTD2, TTC4, PPP6C, MYO5A, MYOM3, ENSG00000156273, UGDH-AS1, PSMC4, SCAANT1, AL359878.1, MAP2K2, CCDC137, LSM10, ADCY6-DT, TRAPPC3, CENPX, ATG3, ZNF468, UTP15, PLEKHH3, JADE2, AC104506.1, UBE2V2, RMI1,
AL357078.1, ENSG00000259251, ELMO2, RNF19B, MAVS, MIR3147, RPL17-C18orf32, KDM6A, IMPA1, ZFAT, ENSG00000231304, PTS, AC027682.6, TMEM39B, MARK3, LINC01572, ENSG00000229766, TMTC1, EPB41L5, JMJD8, HYCC1, SDCBP2-AS1, WARS2, USP28, ZBTB17,
AP002478.2, GCAT, WFDC3, EXOC8, ZNF281, SS18, OTUD7B, SCP2, TBCB, TLN2, TMEM208, ENSG00000197943, RPS28, TJP3, PSTK, RNF126, SNRPD3, ENSG00000231770, KIF20A, LOC101927572, SLC25A39, SELENOO, PPP3R1, ETAA1, ENSG00000224311,
ATG101, SNRPB2, UBE2R2, SNORD42B, PSMB9, C20orf203, SLC9A3-OT1, PSME3IP1, FASTKD1, BRIX1, ENSG00000239523, RCC1L, RAB26, AP1S2, BRCA2, RDH13, RNF39, NADSYN1, PLPP5, DCP1B, ENSG00000180385, MEX3D, MARK2, ZNF322, MLH3,
ZKSCAN3, SLC8B1, PTGES3, HAX1, CDKN2C, DYNC1LI2, ENSG00000261884, ENSG00000173366, MUL1, ZNF521, EIF4EBP2, AL133396.2, TAF1D, SLC25A37, ENSG00000255139, SLC9B1, CSK, FIBCD1, RFXANK, INF2, PPIH, ZFP2, DDX59-AS1, ENSG00000275294, CITED2,
ENSG00000231294, ENSG00000232756, CNOT12, ZNF530, HROB, TIRAP, SPRYD7, RUSF1, DBI, SYT11, UQCR11, NAA16, ZCCHC4, ENTPD3-AS1, LOC124904631, ENSG00000148362, ZNF667-AS1, PTK2B, HDHD5-AS1, GARIN5A, AP000894.4, TNFRSF10C, ARRDC3, ENSG00000244300, STX5,
CCDC127, AP1B1, NRDC, NSMCE3, ACCS, BACC1, SIN3B, ENSG00000238166, QARS1, TSPOAP1, PIK3CA-DT, RDM1P5, SPTY2D1, TRAPPC13, PCGF5, BANF1, BMP2K-DT, MRPL47, PSMC3IP, ENSG00000261575, LOC100505942, CDC5L, MTO1, CEP290, ATP5MK,
PDZD8, NICN1, SPATA2, ENSG00000228265, DNMT3A, RPS10-NUDT3, UBE3D, LOC124904048, DNAAF5, FGFR1, HBP1, GTF2H3, SLC9D1, TRAK2, ENSG00000250299, ENSG00000260778, MTF2, EIPR1, SCFD1, ZNF429, ANKMY1, HCCS-DT, TOX4, DSP-AS1, IP6K2,
GNB1-DT, AKT2, LAGE3, TEDC1, LOC100996660, GIPR, ABCB7, AC027644.3, DOC2A, EEF1G, GK5, TNK2, LMBRD1, TMEM161B-DT, NCEH1, ENSG00000257818, RAB12, BAZ1A-AS1, ZNF677, EEFSEC, PPP4R3A, RPUSD1, TKFC, ENSG00000272104, AC104187.1,
NDUFB6, ZEB2-AS1, EPM2A-DT, MIR4515, IFT70B, MATN1-AS1, EXOSC4, HOXA10, SMAP2, CNOT4, ATRAID, AANAT, FYRD1, AL031710.2, DDX6, PILRA, WDR11, SHC4, CLCC1, DHX33, SHB, NFIA, JOSD1, AL138966.2, DNM2,
NFATC4, AP4E1, AC022784.3, ZDHHC21, DLGAP4-AS1, PCNX4-DT, G3BP2, TSHZ1, ZC2HC1A, FAM168B, TRNAU1AP, ZNF32, IBA57-DT, PPP1R14A, ENSG00000259843, COPS5, IK, STAG3L3, CBX8, ZNF473, MTERF2, TAF3, HECTD2, BOLA1, MAN2B2,
CDK5RAP1, ARMC5, ZFYVE19, LOC124900430, C11orf58, AC006115.1, FYCO1, DMTF1, HGFAC, NIPSNAP3A, SNHG1, IFT81, TRAPPC9, ORAI1, ENSG00000243501, LINC03065, RAC1, PLRG1, ENSG00000231471, STN1, ENSG00000255835, MFNG, MAP3K2, WEE2-AS1, DZIP3,
SEC1P, RBM45, MIIP, EMC2, NUP133, SMIM14, GADD45GIP1, SEC62, LRRC71, PPP1R10, UIMC1, ENSG00000166272, FTX, TRAPPC2, PPP1R3E, SRR, DDX39B-AS1, EIF4B, SIRAL1, LIPT2, ZNF667, AP1G2, FAM220A, ZNF641, ZNF182,
SEMA6A, MTIF2, CD2AP, C19orf47, C1QTNF1, ENSG00000272524, NT5DC1, RNVU1-2, TMEM267, TNRC6A, SLC25A14, RPGR, COX4I1, UBXN4, ENSG00000271576, MIR6068, USO1, STT3A, SLC8A2, ENSG00000227910, PIEZO1, HADHA, SEC61A1, EP300, AL160291.1,
ARMH1, SLC25A4, ZNF460-AS1, ENSG00000272721, SRSF4, PIGQ, ENTPD8, TBCK, DSCC1, RAMACL, HNRNPUL1, DENND6B, AC008763.1, DNLZ, LRRIQ3, LMNB2, DEPTOR, PAQR3, MANEAL, THUMPD3, GSTCD, ENSG00000272916, ZSWIM7, GRB2, ENSG00000272869,
PAK2, AC093503.1, ENSG00000270711, ZC3H18, MICU2, CSNK2A2, CAMK2D, TNFRSF10B, SPECC1-DT, WDHD1, NUP58, NMD3, CRTC3-AS1, FASTKD5, PSPH, ZNF48, MISO1, TBC1D25, KTI12, CTNNA1, DYNC1I2, TRMT1L, RNU6-1160P, ENSG00000260714, DCXR,
FBXO7, BECN1, AC093249.2, ENSG00000257767, SLC19A2, AP4M1, SNX25, BZW2, RAD23B, DHH-AS1, NPDC1, COMMD9, HM13-IT1, CAND1, PEX26, PRKN, GTSE1-DT, METTL17, UBE2Q1, SEC23B, CKLF-CMTM1, ENSG00000255517, PALLD, KLF13, CLK4,
ENSG00000132204, AC026770.1, ENSG00000227589, ZNF624, SPA17, MTFMT, UBL7-DT, WDR47, COMMD3, GSTM4, TIMM21, RPAP2, PAAF1, GLUD1P3, AC100835.1, IGLV1-51, RIC3-DT, MCM5, PCMTD1, ABCC3, SESN1, ARHGAP11A, ARL1, NDC1, MRTFB,
ZYG11B, C8orf82, LARP1B, GPN1, GALM, SGK1, AL355001.2, PYGB, SDHB, IFI27L1, RNU6-1055P, AC073314.1, MIR153-1, RBM39, MACROD2, U2SURP, NVL, LOC105372165, TMC7, THADA, PRORP, IL23A, FMR1-AS1, ENSG00000255439, SDAD1P1,
POP1, OIP5-AS1, NDC80, CIAO3, TRA2A, ALKBH4, RGS2, WWTR1, RBAK-RBAKDN, POLQ, RHBDD1, DVL1, AMN1-AS1, LETMD1, GGA3, FBXO22, HSD17B4, CDC6, AP000757.2, STRADB, ZNF217, SHLD3, TBC1D14, SLC4A5, CRELD2,
R3HCC1, CATSPERE, ZNF45, DICER1, MAPK9-DT, ENSG00000282682, PEAK1, RNF25, DUSP19, HSD17B6, SMAP1, C9orf85, ENSG00000279539, SUGP1, RUFY2, IRGQ, ZNF761, KTN1-AS1, RANBP2, ENSG00000279879, MORC2, BBOF1, TSC1, VMA21, DIPK2A,
MBTD1, SMARCB1, CAND2, BCL2L2, ENSG00000178882, MIPEP, DCAF4, RSL1D1, NAA40, URB1, CHMP7, PARD6A, SEPTIN7, LINC02026, SMAD6, ENSG00000256861, CNOT10, LINC01366, ZNF154, TMEM41B, TBL2, PARP12, LINC01569, LINC00467, OST4,
TSC22D3, NOP58, ENSG00000227492, PLPBP, CDR2-DT, MIER1, METTL25, GAN, RAD51-AS1, NR2F2, PNMA1, AL034428.1, AARS1, LINC01234, HOXC10, ZC3H11A, NR1D1, AKIRIN2, AC004825.2, SUZ12, POLI, MTFR1L, ARFGAP1, ZNF79, PLAA,
PABPN1, TBC1D10B, RFX3, TBC1D8, ENSG00000249898, DDX51, TMEM183A, MAML1, SH3GLB1, DAGLB, SLC38A9, TMEM141, SLC71A2, SURF1, GPAT4, PDE4A, PCF11, SLCO3A1, EXTL3, EIF2AK2, ENSG00000267334, TGFB1, ABCC5, GPS1, ENSG00000140650,
WDR38, PCYOX1, RCC2, GMPR2, SPAG7, ENSG00000176222, COG3, CREBL2, TPK1, LOC730098, MFAP1, ZNF487, CXCR4, AC104123.1, MTAP, TMED3, AC091045.1, AL021878.2, TAOK3, FCGRT, IFT74, HEATR5A-DT, MRPS10, BUB1B, TYMS,
SLC31A2, EMP2, PXN, DDX19A-DT, E2F1, FPGT, EMSY-DT, TPRA1, SLC25A11, FAM174A-DT, SYMPK, ENSG00000254699, ENSG00000250634, EPIC1, MIR4521, OSMR, RNF170, ANKHD1-EIF4EBP3, ERAP1, ENSG00000261761, FOXD3-AS1, GRINA, OGG1, HAPSTR1, ENSG00000205534,
ENSG00000258457, NOP56, U47924.2, UBE2F-SCLY, BRF1, ZNF302, ODAD4, ADSL, BANP, CA5BP1, ACTR3B, BRMS1, RESF1, AC092807.3, STYXL1, OPA3, NCAPD2, TMEM169, PKD1L2, BTBD9, SIX5, DSCR4, PARN, CD274, COA5,
GORASP1, LINC01431, SLC37A4, DCBLD2, ENSG00000216519, HIPK1-AS1, RRP7BP, PPFIA1, ROMO1, PDCD10, POLR2J3-UPK3BL2, ZNF284, SOCS6, AL356488.2, BSG, SNHG29, RPL22, PRELID1, C2, TRMU, MAPKBP1, MYH9, SOCS3, STK4-DT, DBNL,
ITSN1, CEP152, ADAM9, ZBED6, NAP1L4, SUPT20H, TP53INP2, RNF169, APEX1, RFNG, CNBP, FIS1, C3orf38, SLC35A3, RASSF1, CNBD2, PLOD3, KIF11, RFX2, ZBTB1, C11orf68, CDK17, H2BC17, GPRC5B, COQ3,
ENSG00000280177, C9orf78, CCNJL, MTCH2, PPP5C, DNAAF4-CCPG1, TMOD2, CDS2, ENSG00000133961, ST6GALNAC6, MYO15B, COX7A2, AL109811.4, POLR1C, BRD2, LINC00355, ENSG00000282278, SERPINB6, MKRN2, SPG11, TP53, RPTOR, USF2, RIC8A, ELOA-AS1,
ASCC2, ZFHX3-AS1, ECE2, DNAJC4, ATG14, AFTPH, PADI2, ANKRD42, GANAB, LDHA, EIF4G3, GMEB1, NDUFC2-KCTD14, RANGAP1, SPOUT1, ADAMTS1, TMEM179B, SEPTIN7P11, SPATA20, CAMLG, NDRG4, LOC105377134, MAPDA, POC1B-GALNT4, TBC1D9B,
UQCR10, NDUFA6, RPL23AP7, SDAD1, BLTP3A, PRCP, CCNJ, IGBP1, ATIC, SRP9, TYW3, ENSG00000272752, FIBP, ZNF528-AS1, LINC01194, PANK2, OGDHL, LRIF1, PRSS30P, GFOD3P, AC025262.1, GUSBP1, MAP2K3, ZNF280A, SLC60A2-DT,
MEF2A, LINC02434, HIGD2B, TMUB2, ERI3, ZNF326, WHSC1L2P, ENSG00000227036, DHFR, MALSU1, PHF20L1, ENSG00000228015, AKAP8L, YIPF5, AC092117.1, BTRC, PI4KA, ASNS, CNNM4, ZDHHC15, AP3M2, AL136301.1, ARID1A, TTC12-DT, TAPT1-AS1,
NKAPP1, RB1, ZNF385A, LOC124907725, MCUR1, RNF10, CIZ1, SEC14L5, NEMP2-DT, PSME2, MIR3190, CACTIN, MTRF1, AL392172.1, TAF6, HSD17B1-AS1, INTS6L, HEATR5A, CDKAL1, POLR1G, METTL23, LINC01347, USP2-AS1, COMTD1, PRKACB,
FUCA2, PRRC2B, GHDC, PPP2R1B, ENSG00000227398, MTM1, HIKESHI, ENSG00000264187, MORF4L2, ATP6V0CP3, AC092143.2, ENSG00000264300, R3HDM2, BET1, ELFN1-AS1, RSAD1, DYNC2H1, ARPP19, SPACA9, DNAJC5, PCOLCE, ASH1L, CCZ1, PURA, CYP20A1,
KCNK12, VTRNA2-1, CLASP1, ARFGAP2, CSNK2B, BARHL1, LINC02166, AP1AR, HAUS3, ARL6, CAP1P2, SACK1D, TMPOP2, ZNF573, TTC21A, ENSG00000232065, ZC3H13, ENSG00000247317, MPV17, GSTK1, AC004839.2, MRPS11, CT55, CAPN12, LOC101929408,
NEIL3, PDXK, PTPMT1, ENSG00000248101, PDE4DIPP6, COTL1, RACK1, RNF187, TPCN2, ENSG00000280367, RPS27, EXOSC3, MISP3, LOC101927687, SFI1, FGF14-AS2, GEN1, ZNF212, ZAR1L, PACRG, ENSG00000229931, DRC2, ZNF184, NOP10, EIF3H,
ASPNAT, TCF4, MIR4505, TIMM50, SETD3, NDUFV1-DT, STAT1, ZBED11, VPS13A, DUS1L, MIR3912, PBLD, CHDH, USP11, TRAPPC10, TMSB10, COA7, GORASP2, C4orf46, MTHFS, USE1, KDM4B, USP14, CFAP53, ATF2,
STK11IP, RPS25, CNOT6, CCNY, ACOT7, FAF1, LSM6, AC010319.5, MCPH1, MTRES1, ORMDL3, NDRG3, UQCC3, FYTTD1, STXBP5-AS1, UROS, ENSG00000267422, GTF2F1, GTPBP4, TAX1BP3, AC131235.3, MCPH1-DT, MLLT1, KMT2C, ZNF331,
SLC9A1, IVD, PPCS, IQCH, ABHD8, ENSG00000158169, BRIP1, ENSG00000228737, PYGM, YJU2B, NDUFA7, AC133919.1, HCN3, PSRC1, PDXP, PTRHD1, ENSG00000176912, BCAT2, SNX12, AL121944.1, AC145285.3, ENSG00000237054, CCDC88B, CIP2A, NEPRO-AS1,
UCKL1, F3, XRCC1, SERPINH1, SLC75A1, ATP6V0E1, DNAJB13, HCFC1R1, SUCLG2-DT, DOCK4, POLR3B, WDR41, ZW10, ENSG00000267827, SYS1-DBNDD2, SIRT2, PDGFRB, SELENOOLP, CLCN7, COX14, XPO5, ZNF205, BASP1, AL359710.1, PPP1CB,
HMGCR, SNAPC5, RRP8, SKA1, ZNF670-ZNF695, TMEM43, ATAD1, FAM32A, GRPEL1, ALDH1B1, ENSG00000273272, COX5A, ZNRF2, RPP30, XRCC2, MDH2, SERAC1, ERCC6L2-AS1, ACVR2A, DNAJB2, TONSL, ROGDI, CISD2, ENSG00000272172, FH,
FANCB, AC018653.1, RNF14, COLEC11, THEM6, TOMM40, ENSG00000231793, TM9SF4, PRKRIP1, PHB1, USF3, TIPARP, ZNF211, LPIN2, TMEM245, BCAN-AS2, TEN1, MFSD12, Z99943.1, PSMA6, OTUD6B-AS1, UBA3, PAOX, AC103952.1, MAPKAPK5-AS1,
ATG4B, ENSG00000215464, FBXW5, MYG1, NOL7, RPIA, ENSG00000224063, DDOST, ENSG00000274605, KIF18B, NCKAP5L, BCL6, UTP4, UFD1-AS1, ANLN, CIB1, COPE, ZNF100, RARA, ZDHHC24, RNPC3, FGF18, ZNF282, TATDN2, DGKZ,
XPNPEP3, AC044849.1, PCNA, ABHD2, BAHD1, IGLV6-57, ATPSCKMT, SEPTIN2, ENSG00000257808, CARM1, ZHX1, LRRC14, SAMD13, CLK2, SLC7A7, UBR5, ZC3H8, NUP155, LOC124903629, MCM7, UBXN8, DUSP22, ENSG00000272057, GCC1, PICART1,
PATZ1, FBXL13, BMS1P4-AGAP5, AC026202.2, MAP4, SMIM29, KLHL17, ACER2, HELZ, PTK2, TFAP2A, ZNF503, PIGA, TRAFD1, DNAJC16, RNF5, EBLN3P, AC068205.2, BRD9, SNRPD1, SON, FAR1, C4orf33, LOC101928087, ASCC1,
SLC25A12, H4C16, CSNK1G2, RWDD3, GINS3, LINC02901, HAVCR2, HIC1, BAMBI, SRXN1, AC005920.3, SMPD3, TEX30
